# Metabolism of xenobiotics by cytochrome P450

Organism: Drosophila melanogaster
Source: FlyEnrichr library KEGG 2019
Set type: genes taking part in a curated pathway

Genes (64):
Adh, Aldh-III, CG13280, CG33177, CG33178, CG3597, CG3609, Fdh, gfzf, GstD1, GstD10, GstD11, GstD2, GstD3, GstD4, GstD5, GstD6, GstD7, GstD8, GstD9, GstE1, GstE10, GstE11, GstE12, GstE13,
GstE14, GstE2, GstE3, GstE4, GstE5, GstE6, GstE7, GstE8, GstE9, GstO1, GstS1, GstT1, GstT2, GstT3, GstT4, Mgstl, Ugt301D1, Ugt302K1, Ugt303A1, Ugt307A1, Ugt316A1, Ugt317A1, Ugt35A1, Ugt35B1, Ugt35D1,
Ugt36A1, Ugt36D1, Ugt36E1, Ugt36F1, Ugt37A1, Ugt37A2, Ugt37A3, Ugt37B1, Ugt37C1, Ugt37C2, Ugt37D1, Ugt49B1, Ugt49B2, Ugt49C1
